Organism: Homo sapiens
Source: Rat Genome Database disease ontology annotations
Evidence codes: EXP inferred from experiment; IAGP association of genotype and phenotype

Genes annotated directly (1):
- SMCHD1 (structural maintenance of chromosomes flexible hinge domain containing 1): EXP from CTD PMID:28067909; IAGP from OMIM; IAGP from ClinVar PMID:25741868; 1 more

Disease: Arhinia, Choanal Atresia, and Microphthalmia
Identifier: DOID:9007423
Synonyms: arhinia, choanal atresia, microphthalmia; arhinia, choanal atresia, microphthalmia, and hypogonadotropic hypogonadism; ARRHINIA WITH CHOANAL ATRESIA AND MICROPHTHALMIA SYNDROME; BAMS; Bosma arhinia microphthalmia syndrome
Parent terms: is a microphthalmia; is a choanal atresia
